# PMC7045519 F1

Organism: Homo sapiens
Source: Enrichr library PFOCR Pathways 2023
Set type: genes read from a pathway figure of a published paper
Resource: https://pfocr.wikipathways.org/

Genes (9):
GCA, ARF1, SLC7A11, RIPK1, ACSL4, CHAC1, ATF4, STAT3, GPX4

Study: PMC7045519
